# PD231754

Organism: Homo sapiens
Source: Probes & Drugs

Targets (6):
- KMT2A (lysine methyltransferase 2A): biochemical pActivity 4.95
- KDM4E (lysine demethylase 4E): biochemical pActivity 6.45
- MAPT (microtubule associated protein tau): biochemical pActivity 5.4
- POLB (DNA polymerase beta): biochemical pActivity 5.35
- MEN1 (menin 1): biochemical pActivity 4.95
- RORC (RAR related orphan receptor C): biochemical pActivity 6.28
